Class A 1 (Rhodopsin-like receptors)
Rattus norvegicus, Reactome, Enrichment Map gene sets

Identifier: 10185271
Note: members projected from human orthologs

Genes (300):
Ackr2, Ackr3, Ackr4, Adora1, Adora2a, Adora2b, Adora3, Adra1a, Adra1b, Adra1d, Adra2a, Adra2b, Adra2c, Adrb1, Adrb2, Adrb3, Agt, Agtr1, Agtr2, Anxa1, Apln, Aplnr, App, Avp, Avpr1a,
Avpr2, Bdkrb1, Bdkrb2, Brs3, C3, C3ar1, C5, C5ar1, C5ar2, Cck, Cckar, Cckbr, Ccl1, Ccl11, Ccl12, Ccl17, Ccl19, Ccl20, Ccl21, Ccl25, Ccl27, Ccl3, Ccl4, Ccl5, Ccl6,
Ccl9, Ccr10, Ccr3, Ccr4, Ccr5, Ccr6, Ccr7, Ccr8, Ccr9, Ccrl2, Cga, Chrm1, Chrm2, Chrm3, Chrm4, Chrm5, Cmklr1, Cnr1, Cnr2, Cx3cl1, Cx3cr1, Cxcl1, Cxcl10, Cxcl11, Cxcl12,
Cxcl13, Cxcl16, Cxcl2, Cxcl3, Cxcl6, Cxcl9, Cxcr1, Cxcr2, Cxcr3, Cxcr4, Cxcr5, Cxcr6, Cysltr1, Cysltr2, Drd2, Drd3, Drd4, Drd5, Ece1, Ece2, Edn1, Edn2, Edn3, Ednra, Ednrb,
F2, F2r, F2rl1, F2rl2, F2rl3, Ffar1, Ffar2, Ffar3, Fpr1, Fpr2, Fpr2l3, Fshb, Fshr, Gal, Galr1, Galr2, Galr3, Gnrh1, Gnrhr, Gpbar1, Gper1, Gpha2, Gphb5, Gpr132, Gpr143,
Gpr17, Gpr18, Gpr183, Gpr35, Gpr37, Gpr37l1, Gpr39, Gpr4, Gpr55, Gpr65, Gpr68, Grp, Grpr, Hcar1, Hcar2, Hcrt, Hcrtr1, Hcrtr2, Hebp1, Hrh1, Hrh2, Hrh3, Hrh4, Htr1a, Htr1b,
Htr1d, Htr1f, Htr2a, Htr2b, Htr2c, Htr4, Htr5a, Htr6, Htr7, Insl3, Kel, Kiss1, Kiss1r, Kng1, Lhb, Lhcgr, Lpar1, Lpar2, Lpar3, Lpar4, Lpar5, Lpar6, Ltb4r, Ltb4r2, Mc1r,
Mc2r, Mc3r, Mc4r, Mc5r, Mchr1, Mtnr1b, Nln, Nmb, Nmbr, Nms, Nmu, Nmur1, Nmur2, Npb, Npbwr1, Npff, Npffr1, Npffr2, Nps, Npsr1, Npw, Npy, Npy1r, Npy4r, Npy5r,
Nts, Ntsr1, Ntsr2, Opn1mw, Opn1sw, Opn3, Opn4, Opn5, Oprd1, Oprk1, Oprl1, Oprm1, Oxgr1, Oxt, Oxtr, P2ry1, P2ry10, P2ry12, P2ry13, P2ry14, P2ry2, P2ry4, P2ry6, Pdyn, Penk,
Pf4, Plppr1, Plppr2, Plppr3, Plppr4, Plppr5, Pmch, Pnoc, Pomc, Ppbp, Ppy, Prlh, Prlhr, Prok1, Prok2, Prokr1, Prokr2, Psap, Ptafr, Ptgdr, Ptgdr2, Ptgdrl, Ptger1, Ptger2, Ptger3,
Ptger4, Ptgfr, Ptgir, Pyy, Qrfp, Qrfprl, Rgr, Rho, Rln1, Rln3, Rrh, Rxfp1, Rxfp2, Rxfp3, S1pr1, S1pr2, S1pr3, S1pr4, S1pr5, Sst, Sstr1, Sstr2, Sstr3, Sstr4, Sstr5,
Sucnr1, Taar1, Taar2, Taar3, Taar5, Taar6, Taar8a, Taar8c, Taar9, Tac1, Tac3, Tacr1, Tacr2, Tacr3, Tbxa2r, Trh, Trhr, Tshb, Tshr, Uts2, Uts2b, Uts2r, Xcl1, Xcr1, Xk
